# SNAPC5 (small nuclear RNA activating complex polypeptide 5)

Organism: Homo sapiens
Source: ChEA3 tissue library, innate immunity
Content: genes co-expressed with the factor in samples of this tissue

Co-expressed genes (300):
SMIM7, XXBAC-BPG181M17.5, SMUG1, THAP7, TMA16, PCBD1, UQCR10, CWC15, RCE1, MED31, SCAMP3, NCBP2AS2, CLYBL, UBA3, SRD5A3, SDR39U1, RRAS, TMEM14B, ERG28, BOLA2B, UBXN8, FAM174C, HCG4P5, TMED4, RNASEL,
NAXE, SUMF2, BSG, RNF121, ALG1, EMC7, AC104532.2, TNNI2, HMGN2P4, ING2, SHLD3, SUGT1P3, C15orf61, PSMG2, ZBTB49, TOR1A, PPP2R1B, ANKRD39, SIGLEC17P, ISCU, TATDN1, ZHX1-C8orf76, ATG4C, DUSP28, VAMP3,
LRRC47, AC018755.18, DRG2, IMP3, STRA13, LRPAP1, NUDT8, NTNG1, ECHS1, SLC35B1, SETD9, PMS2P4, RP11-1021N1.1, CSTF1, IDNK, EPM2A, C2orf69, MED8, EDEM2, TMEM35B, PDCD2L, ARV1, HSPA14, HINT2, HEATR3,
G6PC3, ALDH4A1, VPS33B, NPAT, PREB, COMMD2, AAMP, ABHD14A-ACY1, INTS15, INHCAP, ALDH1B1, FKBP7, DEMA1, PIGBOS1, LSM4, AC027612.6, SPATA20, PPIB, MAP10, IVNS1ABP, PNPLA3, CDK2AP2, SIGLEC7, ZNF713, TXNDC9,
ZNF708, ADK, MOK, C9orf85, GTF2H1, EGLN1P1, UBE2L5, ZNF43, CDIP1, TSLIG2, PPP1CA, IER3IP1, SERGEF, MPC1, TMEM42, COQ8B, LSM2, PIP4P2, RP11-613M10.9, CRIPT, FDX1, ZNF343, NOP16, GOT2, RPP14,
TIMM10B, MESD, MED29, LRRC37A5P, DZANK1, HGH1, TRMT112, TAF12, AP1S1, STBD1, TMSB4XP4, SLC35E4, THAP4, DPCD, POMC, QPCT, UNC50, PFDN2, FDX2, RAB8A, IFI27L1, BCKDHA, C11orf58, ERCC3, MTCO1P15,
GLYCTK, CCDC107, FKBP1C, POLR2H, HIBCH, C19orf25, RARS1, MBIP, STX16, WDFY1, CNNM3, CTD-3092A11.1, SIGLEC11, ZMYND12, LAIR1, PIP5KL1, NSUN4, EIF1AY, CYB5R1, SCIMP, RPS19BP1, LACTB2, ANGEL1, CTDSPL2, DPH3,
RMDN2, HYAL2, AIF1, ACTR1B, TTI1, MRS2, TOMM6, LAMTOR1, AMDHD1, POLE4, MS4A4A, SELENOT, CRLF3, CDA, SH3RF2, GOPC, PMS1, ZNF737, ZNF420, BOLA2, SLC39A9, SNHG33, DEPDC7, MRPL40, PIGF,
PCGF1, MNS1, HSD17B1, TCEAL1, LSM1, ARL16, IGFBP6, ATP6V1E1, ZDHHC21, MYG1, MAIP1, CCDC7, DCTPP1, TXNDC12, MRPL9, TMEM59, ABCC6P1, CCDC25, ABHD16A, PSMD13, GALK1, AC000367.1, POLDIP2, POLM, MMGT1,
CEP43, TMEM143, AGTRAP, MAN2B2, GAPDHP61, RAB11A, HAGH, SLC66A3, SPIN2B, PEMT, SUMO1, NDUFAF6, OGFOD2, PDK3, ANOS2P, IGKV1-33, ZNF35, POLD4, CFAP68, PSMD7, PANK2, DPP3, MCAM, DORIP1, PGA3,
SYF2, VSIG10L, PMVK, CTSO, TSPAN12, IGKV1-12, PDHB, UTP3, CCDC106, CTSV, LPCAT4, MRGPRF, PCYOX1, IGKV3D-15, MADCAM1, GLB1, HTR7P1, RP11-79P5.10, SDF2, PIK3R1, SWSAP1, IPO5P1, ABHD13, EMC1, RP11-163I18.2,
MTCO1P52, RP1-140K8.3, OR2AS2P, RP1-197O17.3, RP11-944L7.6, RP13-177J6.4, RP13-34L8.7, RP11-42L13.2, RP11-467L19.6, AC063976.2, RP11-292K15.1, IGKV1-22, RP11-490D19.11, TRAPPC2P7, CYP3A54P, RBBP4P6, LL22NC03-23C6.15, MTND4LP16, RP11-666A1.7, RP11-993B23.1, COX6CP5, DEFB106A, LIN54, CDY14P, CDY23P
